post-translational protein modification
Xenopus tropicalis, Gene Ontology annotations

The process of covalently altering one or more amino acids in a protein after the protein has been completely translated and released from the ribosome.

Identifier: GO:0043687
Synonyms: post-translational amino acid modification; post-translational modification; posttranslational amino acid modification; posttranslational modification; posttranslational protein modification; PTM
Parent terms: is a protein modification process
Child terms with annotated genes: protein auto-ADP-ribosylation (9); protein modification by small protein conjugation or removal (432)
Aspect: biological process
Further genes annotated only to more specific terms: 439
Evidence codes: IBA biological aspect of ancestor; IEA electronic annotation; ISS sequence or structural similarity

Genes annotated directly (5):
- aurkb (aurora kinase B): acts upstream of or within, ISS
- stt3a (STT3A, subunit of the oligosaccharyltransferase complex (catalytic)): involved in, IBA
- stt3b (STT3B, catalytic subunit of the oligosaccharyltransferase complex): involved in, IBA
- sumf1 (sulfatase modifying factor 1): acts upstream of or within, IEA
- usp34 (ubiquitin specific peptidase 34): acts upstream of or within, IEA
